Factor: LMNB1 (lamin B1) (part 2 of 5)
Species: Homo sapiens
Database: GTRD 20.06
Method: at least one ChIP-seq meta-cluster of the factor in the promoter, -1000 to +100 bp from the transcription start site

Bound genes, continued:
AL354794.1 MRAS ENAHP1 EMC4 VRTN MIR3182 BEND3 SNORD13 ZNF532 KANSL3 STK17B STK33P1 ENSG00000201308 ENSG00000225661 C3orf85 TBCD REV3L UBE2V2 AC006065.3 UPF1 HACE1 LINC02168 MTHFD1L ENSG00000261778 CFLAR-AS1
LOC124900462 MBTPS1 ENSG00000223679 AL391095.1 KRT18P59 GDF15 OR8G3 LINC02982 LINC01734 TRAJ54 NUGGC ENSG00000248577 ENSG00000258813 CHADL MPV17 SYT9-AS1 ENSG00000231541 ENSG00000254441 AC063965.1 ARHGAP5 ALDH1A2 RNA5SP288 ENSG00000258608 RAMAC GTF2A1-AS1
LOC102724434 SCML1 VPS4A ENSG00000227018 IGSF9B ENSG00000217539 FERP1 RLN2 TREM1 AP000897.1 OR6P1 MIR522 BX546450.1 ENSG00000235819 AC015961.1 AATF AC092376.2 ENSG00000269242 SPSB1 ENSG00000266535 RIDAP1 ENSG00000230564 ENSG00000245526 CYP4F11 ENSG00000243853
ENSG00000253512 LINC00410 LOC105371200 PSMA1 HABP2 NFASC SLIRP PSMA6 ENSG00000271013 LYZL4 MTRES1P1 DEFB122 AC015912.3 ZNF285 KPNA2P1 ZNF91 POLR3D ENSG00000270977 ENSG00000249934 AC132192.1 ENSG00000235493 RN7SKP61 RN7SL216P ENSG00000250354 LINC00466
CBLN2 POLA2 ROCK2 ENSG00000274150 NACAP6 ZNF451 LSM3 TSNAX-DT CLRN1 CEP120 ENSG00000283328 LOC100421692 RN7SL140P PHLPP2 AC072039.2 ENSG00000254727 AL049836.1 ENSG00000228398 MPHOSPH10 AL133467.2 NRG1 QTRT2 NOPCHAP1 NUP160 RN7SL504P
ENSG00000250684 AC068058.1 RBMXL2 KRT19P2 AL392172.1 FLACC1 AGXT SLC11A2 NME1P1 SYDE2 ETFA TUBBP9 TPT1P5 ENSG00000251285 ZNF584 ENSG00000237249 LINC00550 BSNDP4 NXPH1 ADRA1A CSRNP3 LTV1P1 ENSG00000236711 ENSG00000224887 ENSG00000241993
ENC1 GFOD1 ENSG00000204183 ENSG00000250191 NOL4L-DT LINC02572 EPHB6 ENSG00000250231 RNU6-1097P DEK AC009654.1 RAB39B XPO6 RNU6-1038P MIR1289-2 OR2Y1 ENSG00000216809 TYW5 HNRNPD RPEP1 AC069222.1 ENSG00000240459 SLC44A3-AS1 PGAP6 S100A15A
GNLY CPNE2 RNU7-73P KLHL25P1 NHSL2 CRHR2 ANAPC5 PCDHAC2 ALPK1 ENSG00000231942 ENSG00000280086 ENSG00000186940 CHRM5 STIM1 FAM110B RBM4 YKT6 BNIP3P31 RPL31P22 AC107398.2 HSD17B11 ENSG00000251571 KCTD13 AL158847.1 ENSG00000274409
ENSG00000279719 PRSS51 DNAJC5B RPLP0P2 LHX8 SYT9 NRXN3 CLEC2D RNU6-1160P LOC102724684 DYDC2 LOC124906340 KRTAP21-1 GPC5 AKR1D1 ENSG00000239804 EFCAB10 LIMK2P1 ENSG00000225719 GOLGA8J AL512347.1 STUM LOC101927914 ENSG00000271113 PIMREG
C5orf15 ENSG00000267376 RPL12P34 LOC124906196 RPL7 ENSG00000244649 LOC100422564 FRMPD2 MEIOC EML5 MIR4507 SLC66A2P1 ENSG00000219375 ENSG00000215057 LETR1 GRB14 LGALS12 AC092634.4 ENSG00000280561 ENSG00000260443 PTPRM AC018685.1 MRPS18A ENSG00000279925 ALOX5
TRGJP2 PXDC1 VN1R12P OR13D3P BCR LINC01443 RPL5P30 CDK5RAP1 NOL12 PARVG TTC1 JADE1 CARS2 RN7SL822P AC090527.3 ENSG00000227055 LOC105370764 RALGAPB MEIS1 TRIM33 POLA1 CCDC137P2 LINC01393 THBS1 MTHFS
MAP3K21 ZBTB8A SPACA3 ENSG00000226779 RNA5SP361 ALG14 TRBV3-1 RNU2-51P AL662791.1 ABCA5 PSG11 AC025244.2 AC011816.2 LINC02914 HRG TMEM39A RBP1 ENSG00000254467 ENSG00000279149 ENSG00000280106 ENSG00000233247 AL079304.1 SPEF2 IGSF21 LINC02213
IGSF5 MRPS21P8 SLC25A36 GBP3 ENSG00000278388 COL4A5 RANBP6 ILF3-DT PRSS12 PTPRO NAA11 ENSG00000213411 OR13C3 MIR1265 ENSG00000270495 GPC1-AS1 AC078850.2 EPHA10 ENSG00000268438 ENSG00000282852 DTNB SEMA4A RNU6-952P CFAP53 ENSG00000271490
ENSG00000217643 ZBTB38 EMSY ENSG00000267383 R3HCC1 PREPL ENSG00000265031 RIC3 FAR2 ABHD17B PRKAA1 GBA2 MTCO1P25 ADCYAP1R1 USP18 SNORD19C HS3ST4 ENSG00000270897 RNU6-945P TRAF3 PPM1H RPL21P56 H4C13 RPL23AP42 PRLR
PIPOX UROS MTA3 MIR8061 ADAMTS9 ZFP28 EIF2AK1P1 ANGEL2 RALYL AC018731.1 SNORA40 ADGRA2 FUBP1 ENSG00000229360 ZNF266 ENSG00000250349 ENSG00000283186 ENSG00000244642 TESK2 ENSG00000213279 MRM2 PIK3R2 TMED1 RN7SL841P ENSG00000251366
NUBPL EIF4A2P5 SYCE2 CETP LOC100130357 MYT1L CD33 AC092675.2 DERA OXTR STX19 ENSG00000279475 ACOX3 WASF1 PDIA5 RNU6-281P RNU6-509P CASP5 EIF4ENIF1 ENSG00000279235 LECT2 AL121929.2 FNBP4 LINC02898 ATP7B
MIIP ENSG00000226670 TMEM106B AL390061.1 ENSG00000241362 GRID1-AS2 ENSG00000232260 NKAP ENSG00000228601 ITPR2 SPANXB1 TRIM67 ENSG00000169253 RBM25 FARP1 ARPC1B ENSG00000270620 PRC1 AKAP6 TAB3 TPTEP1 SLC18B1 ENSG00000244211 AC002347.2 AC005871.1
ENSG00000203761 DHX30 LINC02347 RNU4-22P AC006296.2 DNAAF4-CCPG1 ENSG00000264216 PPIAP91 MIR548AI ASTN2-AS1 SPRED2 PATL1 ENSG00000176933 LAMTOR2 BPIFB1 TSPAN4 LINC02173 EMC10 AF064860.2 ADAM24P ENSG00000278482 PDCL YY2 MGAT4D ACCS
STAM2 NPAS1 SNORD69 RPL23AP8 ENSG00000227621 LONP2 SAA2-SAA4 NKX2-8 AC060234.3 LINC02290 BNIP2 DTL GTF2F2P2 ENSG00000244619 C11orf52 ENSG00000236616 ENSG00000249017 ENSG00000234350 SURF6 ENSG00000227585 ENSG00000226468 ENSG00000240375 KLHL42 RN7SL622P CCDC74A
AMBRA1 LINC00665 OR51B4 PCDHB12 REELD1 ENSG00000232805 PAPSS1 ENSG00000267097 ATXN2L SLAMF1 CLTC SH3GL1 THAP12P8 RASGEF1C CPB2-AS1 PER3 C11orf71 STOX2 PTK7 MCM3AP NFATC4 RPL34P12 HLFP1 RPLP0P11 ENSG00000270569
SLC9D1 HMGN1P6 ENSG00000179031 PTGFRN HAO2 AC104151.1 AC011131.1 ENSG00000241035 SPRYD4 SEC24D AL392183.1 LASP1 SLAMF6 PFDN1P2 DDX53 SNORD118 RAPH1 EIF1 SNORD115-42 CAMSAP1 SH2D4B ENSG00000232050 KHDRBS3 ENSG00000235137 AL160408.4
ALOX12P2 ENSG00000280202 ENSG00000227911 AL355112.1 AL928921.1 AC008877.1 ENSG00000260375 ABCB5 LOC100420572 GADL1 PIAS2 ZDHHC20 GPALPP1 AL606537.1 AC027541.1 MAPK6 AKAP10 RNU6-1031P RPL7AP4 RNU6-1158P HPYR1 FAM32A ARK2C LRP1B ENSG00000237092
PPP2R2B DPCD WDR70P1 TUBAP11 SF3A3 ENPP4 RN7SL3 ENSG00000239323 CFAP100-DT TRBJ2-5 ENSG00000234393 LRRC3B LINC03152 AC016877.3 LOC124900504 LMNB2 ENSG00000184012 AC109464.1 MYH16 DNAJB6P7 SLC35F4 RN7SL680P RAB11A MEF2C C3
NDUFV2-AS1 RHOQ-AS1 ENSG00000252425 TMPO ENSG00000236550 ENSG00000182814 ENSG00000268864 HSBP1 ENSG00000272888 EPB41L1 AC003991.1 ENSG00000239517 ENSG00000260976 USP53 ENSG00000220730 ENSG00000253434 ENSG00000223508 ENSG00000229152 AP003121.1 BCS1L ENSG00000258743 NAMPT AF131215.4 ENSG00000271115 LOC101928782
MIR4251 LOC283038 DNTT FLT4 TXLNG AC009975.2 FGFBP2 ANKRD53 SNHG1 RNA5SP467 LINC00240 ENSG00000234564 ENSG00000283512 CNOT4P1 PSMG2 NRK RPL7AP25 AP001439.1 JAZF1 GPAT4 INTS12 AC091614.1 ENSG00000218198 ENSG00000200966 PARP9
HM13 ENSG00000281566 AC015819.2 LOC101929488 AL162171.3 FBXO16 AC103719.1 SLC22A1 ENSG00000243023 AC009095.1 LOC105375623 AL356019.2 ARFGEF1 DNAH14 TRPC6P7 TNFAIP2 SLC9A6 SATB2-AS1 ZNF337-AS1 CEP164 YWHAQP9 ZNF146 ENSG00000273942 LINC02763 FFAR2
PPP1R42 LPGAT1P1 ENSG00000226864 AHI1 MIR4533 SFPQ FSTL1 ENSG00000258964 ENSG00000248118 HLA-DPB2 ENSG00000224471 TCERG1 ENSG00000270652 AC005726.5 ENSG00000230053 SMG7-AS1 UBQLN1 SOCS5P4 ADAM2 ENSG00000238225 RPS7P14 WDR19 ENSG00000270679 RN7SKP212 ALDH18A1
PLEKHG7 RPL7P16 CYP4V2 COX6A1P6 LOC100420864 TMEM183AP6 BIRC3 SLC67A2 AC008280.3 VIPAS39 ERI3 AC118755.2 RNU6-386P FCRL5 ACADSB H4C8 LINC01359 AC018695.2 ENSG00000231084 APPBP2 MIR4782 NBPF1 SAFB2 BMS1P4 RNU6-1327P
ESRRB AC018558.3 AC023034.2 LCMT1-AS2 ZBTB43 INHBA-AS1 ENSG00000269921 AP003555.1 LIPC-AS1 PPL ATP6V1B1 ENSG00000159216 LPA ENSG00000253072 AC079352.1 RNU4-66P IGHV6-1 ENSG00000258668 LOC105376944 AMZ1 SNX4 RNU6-948P CYP2C8 HECTD1 ENSG00000236408
VCL TERF1 RNA5SP182 AC114877.1 MIR548V MEIS3P2 LMNB1-DT PMFBP1 ENSG00000234816 ENSG00000280284 SYNJ1 REXO5 AC010547.2 LINC02987 MAT1A OR3A2 ENSG00000236121 RN7SL93P LINC00906 CASK ABCA8 RCOR3 LINC01671 TBC1D12 DAPK1
RABEPKP1 ENSG00000229466 ENSG00000226523 PRSS35 BBS2 MED15 NRP1 AC080075.1 RN7SL554P GOLGA6L2 SH3BP5-AS1 MRPL16 AC136475.4 IFITM9P RNF17 SCNN1B ENSG00000214301 DNPEP-AS1 CSNK1G3 ENSG00000233830 RNU6ATAC20P RNA5SP212 ENSG00000279525 SLC3A1 VIPR2
RNU6-1231P ENSG00000279406 MIR1269A AC009075.1 HISLA SLC17A3 AC011518.1 ZNF655 LINC00474 XIAPP1 SNORD115-8 MIR373 CCDC88C KLHL1 POLL GDA ENSG00000231344 PRDM5 ENSG00000223768 TAC1 SLC2A11 ENSG00000228327 PRRG2 ENSG00000227242 MTCO2P4
DELEC1 CEBPB-AS1 TMCO2 GMCL1 SNIP1 ENSG00000234192 FAM20A RNU6-1284P RNU6-934P KMT2E LOC124905271 ENSG00000179362 STON2 ZHX1 RNU6-122P ENSG00000250519 ENSG00000267773 NKX2-3 AL590302.2 SNORD64 P3H4 FSD2 ENSG00000240271 PRKCI GTF3A
ENSG00000176752 ORC3 RRM2P2 MYEOV AC083801.2 ENSG00000280083 ENSG00000256594 RNU6-984P AC073641.1 ENSG00000253237 PABPC3 PLPP1 MTND5P11 TEX14 HTATIP2 NIFKP2 KANSL2 ENSG00000279985 ENSG00000239408 LRIG3 TRPM8 TRAPPC2L RXRG PRPF40B THAP3P1
AC087477.5 VIRMA AF233439.2 LOC124904154 RN7SKP68 AL360182.2 ENSG00000237148 PRAMEF20 ENSG00000255376 ZNF473 SNHG26 HLMR1 AC073575.1 LINC02710 AC012653.2 ENSG00000263293 STYX ENSG00000250770 KIR3DL1 ENSG00000228044 LDLRAD4 RNA5SP507 TGFB3 RBM24 RPL7AP16
AFF1 SLC25A46 ENSG00000229388 PPM1F LYLDT1 ENSG00000275688 RPL7AP50 ASAP1 RPS9P3 ATP5F1A APCDD1L-DT AC120042.1 AC012555.2 SLC6A12 RNU6-876P BZW1 NT5E ENSG00000267264 ZNF382 CHIAP2 H3P32 IQCJ-SCHIP1 LINC01783 TRBJ2-2P PHLDB2
ZNRF1 ENSG00000226875 RNU6-1305P GABRB3 LINC02541 TEX26-AS1 TRAPPC12 ZNF582 RNU4ATAC11P EP400P1 RNF227 ENSG00000231292 AHCYL2 MIR548K ENSG00000244088 MT-ND4L AL451067.1 AC018814.1 SLC52A3 BRD7P7 ENSG00000275772 AC009495.3 AC010387.1 SNORD38C MRPL44
ENSG00000280129 KRT8 TRABD2B OR2Z1 ENSG00000237580 TRAP1 ENSG00000254944 KCNMB1 OR5M10 UBR4 MARF1 MTND4P12 TRBJ2-3 ENSG00000267594 ENSG00000230764 DDC MARCHF7 TLE4 AC010680.4 AC008060.4 RPL23 SNX10 TFGP1 SLC13A5 TDO2
SNORA50A TBC1D31 TASOR ENSG00000233737 ENSG00000187695 ZNF479 PPP2R3A XYLT2 VIM ZNG1A RNU6-208P RPS15AP21 ENSG00000270500 GSTO3P AC117944.1 TPRKB SNORD115-11 ERGIC2 RIPPLY1 AC087501.4 SCART1 LOC390282 PGAM1P5 RP1 RNU6-1322P
LOC124904880 MROH7 RNU6-188P AC089984.1 ENSG00000226043 AC022182.1 RIMKLB ENSG00000259257 LINC01858 CLK2 C22orf46P LINC01895 ENSG00000269549 ENSG00000259512 PTPRD MT-TS1 ENSG00000221961 STBD1P1 CLEC1A CDK12 BACH2 ENSG00000282879 NDUFB5P1 ENSG00000243014 CD101
AC026391.1 RNA5SP488 CLEC4OP ENSG00000279197 NOL3 CDH18-AS1 ENSG00000231153 ENSG00000255875 ENSG00000249020 OSGEPL1 ENSG00000279929 ENSG00000230320 AZGP1 RPL21P93 SF3B3 ENSG00000248238 GAD2 CCDC152 ENSG00000225122 MRPS35P2 ENSG00000232090 LINC03022 ALDH7A1 RNU6-493P APOE
ENSG00000250359 AL355297.3 RPP30 RCAN2 ENSG00000270896 ZFC3H1 BIRC8 IGKV3-20 FHAD1 CCNYL2 C10orf53 AL157392.3 LOC124900469 PANK1-AS1 MYH14 C1QTNF2 ENSG00000215765 ICA1 AC015563.2 IBA57 AC006372.2 ENSG00000243304 ENSG00000219757 RNA5SP502 ENSG00000232947
RNU6-645P TDRG1 RRM1 ENSG00000258895 PPA2 ENSG00000283208 AMPD3 ZPBP SEL1L3 RPL18AP15 BTN3A3 NDUFAF7 LOC100419859 TMEM277P RNA5SP179 PHKB PPCS RPS24P5 ENSG00000225870 LINC03013 CPEB1 GUSBP11 LOC100132659 SYDE1 TRGJP1
ENSG00000214192 RNU6-678P CDC14A CLDN12 SNORA54 EIF2S3B RPS8 ENSG00000241572 PACRG-AS3 ENSG00000230695 LINC01916 AC011330.2 EGFL6 ENSG00000280544 RNU1-124P LOC100128052 UBTF OSBP FARS2-AS1 PTPRU MIR526A2 MIR4255 SLC25A36P1 COL16A1 SPX
LOC105372703 RNU6-183P LOC124900353 ENSG00000279096 ENSG00000267630 LOC124902629 RPSAP21 LOC100288172 PIK3R3 AC091544.7 DNPEP MAP3K15 ACYP2 ELSPBP1 CPNE7 CLEC16A NAPEPLD ENSG00000224104 IGF1 CHMP2A DENND4C OR7E38P ENSG00000235060 ENSG00000273903 MAPKAPK5
ENSG00000236646 KIF23 KRT8P33 ELOVL2 SMAD3 MIR938 ZNF106 TLR8-AS1 BNIP3P8 ENSG00000275372 DDX1 ZNF527 RPS2P7 FN1 FLG DPYS EFHC1 MIX23 ENSG00000280182 TMC2 INO80C AC131956.1 AL355578.1 FANCI GTF3C5
NPAP1P6 AC090044.1 ENSG00000272436 LOC124900207 DDI1 MRPS31 ENSG00000253840 ZNF474 ENSG00000198738 RNA5SP181 AC108462.1 SHLD3 AL360219.1 FAM222B SCN7A ENSG00000124224 DCAF11 AC084706.1 LOC101927259 C11orf65 ENSG00000259635 UBAC2 AC087286.1 LINC01262 DMPK
WDR27 LINC01654 AC062032.1 RNU7-49P FCGR1A ELOA-AS1 PLG KC877392.1 PDXDC1 AC245187.2 RPSAP70 ENSG00000220635 IL9RP2 GOLM2 CASP8 OGFOD3 CCDC83 BLCAP LINC00294 ENSG00000186448 CCL2 RNU6-1065P RPS7 PDZRN3 ENSG00000268711
NUDT9 TDRD3 ENSG00000280212 PRMT5 ENSG00000238251 MT-TG LINC00839 AP001318.1 ZNF350-AS1 ENSG00000223476 PPEF1 ENSG00000223513 AL133240.1 ENSG00000258983 ENSG00000266794 LOC392436 EML2 ENSG00000249465 ENSG00000279913 LOC100129847 IGKV1D-8 UBE4B FAM229B AC009248.2 CYP4A11
ENSG00000250645 ERCC8 SNORA63D CCDC142 AP001341.1 LINC02845 GYS2 RPL21P49 ENSG00000233473 LOC100130018 ENSG00000200649 RPL4 TRIM60P14 JTBP1 ENSG00000257231 HMGCLL1 ACAT1 ENSG00000257624 CERS3 LINC01606 HECW2 ENSG00000223599 OR6S1 CCDC126 MIR124-2HG
AL357832.1 PRG2 ABI2 LINC00851 ENSG00000189372 ZFHX3-AS1 RN7SL524P PADI1 FMO1 ENSG00000258915 ENSG00000234281 MGLL LEMD1-DT PNMA1 JAKMIP2 CST13P RNU6-375P LPAR1 PLCB4 AC015977.2 ENSG00000213489 TPK1 RNU6-1164P LPO LOC100421751
LINC02191 RPS5P2 CASP9 HMGXB3 RNF175 EDDM3B RPL22P7 USP10 SLC38A2 ENSG00000166848 ENSG00000234267 LINC00570 UNC119 RNU1-14P GINS3 VSX1 ZBTB4 CLIC5 ENSG00000248640 MID2 CHODL MYO1B ZSCAN16-AS1 ANO10 ENSG00000180581
ENSG00000233677 KAT7 IBA57-DT ENSG00000259593 RNU6-41P ZNF770 HMGB1P34 ORC2 USP30 ENSG00000279682 AC073941.1 ENSG00000282682 FLAD1 CD34 CACNA1A AC114912.1 ARMC9 ZNF280D PRIM2 ENSG00000233352 ENSG00000237276 ENSG00000196295 LAS1L RNU6-1127P MIR3907
B4GALT4-AS1 AC106874.1 CCDC180 NFATC1 USP9X FANCF ENSG00000280257 FAM13A PGAP1 ENSG00000213080 ENSG00000230244 ENSG00000238199 ENSG00000276332 RPS17P10 LOC105372146 SPTA1 AL035250.1 LAMA3 SNORD116-17 TAMALIN ENSG00000259404 ENSG00000275078 DNMT1 RPS4XP5 SIMC1
MRGPRD RPL21P65 TMEM176A UBE3D AC097372.1 ENSG00000229204 RNU6-662P RPL34P1 RAD52 EFCAB12 TRIM43CP KIF5C PTGDR2 CNTN4 BAHCC1 FTL HOOK3 ENSG00000233511 TMF1 VGLL4 CEMIP2 AC084855.1 RPL36P15 HMGB3P6 AC092941.2
GFM1 EPX ATF7IP ENSG00000280711 ENSG00000256643 DDHD2 AC025521.1 FANCA CCDC60 MIR6747 VAMP3 SNAPC5P1 SFTA1P ENSG00000248458 RPL21P110 INPP4A CRYGB AC024060.1 TRDN-AS1 AC084036.1 LINC02470 ENSG00000280034 GAS2 ENSG00000279600 GHITM
ZNF423 ENSG00000242440 ITGBL1 ENSG00000226972 LINC00607 SPTB RN7SL726P SRRM1 SMAD9 CNIH2 SRGAP2 PLPBP DIO2 ENSG00000244245 ATR ENSG00000255575 ENSG00000261882 MIR548I4 AGXT2 ENSG00000224238 EOGT CSPG5 ENSG00000258125 ENSG00000225603 LIFR
PRSS3P3 FAM186B OCIAD2 EEF1A1P24 NCAPG2 CT83 PDCD4 ZNF777 ENSG00000275017 ENSG00000236281 SEC31A GMPR ATF6 DIS3L2 RN7SL731P COQ6 TJP1 ENSG00000277124 AL513304.1 LINC00562 ENSG00000230673 ACAT2 CCNT1 TMCO1 PCBP1-AS1
GAS5 GDPD4 ENSG00000215102 TFEB ENSG00000251105 ERBIN ENSG00000223928 NUDT19P5 SNORD115-7 ENSG00000227541 RNU6-1304P ENSG00000265041 RPL7P10 ENSG00000279758 MRPS30 AC104237.2 AL591926.5 BX119904.2 AP000553.2 IGFBP1 MT-ND4 RN7SKP236 ZNF26 WDR83 HOMER2
UGGT1 CD53 MAPK4 A2MP1 CST8 EHMT1 MT-TT ENSG00000254436 LINC01748 CNTNAP2 ENSG00000281899 CYP1D1P DEFB130D MPDU1-AS1 MTCO3P47 PTPA SLC6A13 SCN1A ZNF519 HERPUD1 TRMT9B PAXBP1 IFNA2 ENSG00000258304 HYDIN
CCDC93 CLASP2 CASZ1 ENSG00000235512 SRPK2P1 AC104984.5 DHPS MUL1 RNU6-592P SMOC1 EWSR1 ITGAM DDX46 RBM4B GSPT1 RPS7P7 C17orf67 AL021578.1 NOP56P2 RTN4IP1 ENSG00000248639 AC016542.1 ENSG00000226188 CFAP69 ENSG00000270842
ENSG00000255790 CMAS GIMAP7 RPS2P42 ENSG00000201640 TRGJ2 ENSG00000215418 PARP2 ENSG00000183514 MT-CO1 LOC283299 OR6C75 AC112512.1 MS4A7 XIAPP3 RN7SL444P GAP43 RN7SL724P ZFX NBN ENSG00000266048 BEST4 LOC124902280 EIF2B3 ENSG00000252719
ENSG00000259555 LOC124900557 EDAR SMARCE1 FCAMR AL590385.1 LYAR EMP1 RPL31 ENSG00000260762 TRMT1L USP33 AL358937.1 LINC00934 ENSG00000235546 CCNI AL731537.2 ENSG00000230546 GRM6 ZFPL1 OR5P1P ENSG00000248394 ENSG00000188850 IGHVIII-2-1 AKAP8L
H3P43 ENSG00000231376 RNU6-57P ESCO2 CTTN ENSG00000268116 TIMM44 ENSG00000255138 NCBP3 SCRT2 TSTD3 AC079075.1 MIR449A MIR606 HTR3A OR1X1P EFL1 EDC3 DUSP10 ENSG00000253606 AC092468.1 AC022535.1 PPCDC HCG18 LINC01003
DNASE1 ZFYVE1 MCF2 ENSG00000249539 RAPGEF2 ENSG00000254045 ENSG00000237396 H3C1 WNK1 UQCRQ RPL23AP71 AL132671.1 CD44 PSMD14 FRY CPNE1 SRA1 PRR4 ENSG00000244723 PRELID3B MTND4P3 FUS ENSG00000259032 AL133268.2 SBF2
DTHD1 PLEKHG1 LOC100288208 STC1 ANKRD36BP2 TBC1D14 UNC50 RAPGEF5 SHLD1 AMY2B CCDC27 TRAF3IP3 ILF3 KRTAP16-1 REPS2 AC105105.2 RN7SL711P SPATS2L AC005180.2 PKHD1 ENSG00000186184 PIEZO1P1 FOCAD TOGARAM2 ENSG00000236583
MT-ND6 TAS2R6P GNB5 MIR548D1 SCDAL RBBP4 RARS1 ENSG00000259279 OR9S24P ENSG00000242209 HMGCS2 R3HDM2 CHSY1 LINC00667 UNC5B ENSG00000223631 ENSG00000237317 NPY ENSG00000240489 CCDC80 ZNF436 TGIF1 LOC124901165 ENSG00000275110 BZW2
ENSG00000280015 AC068254.1 ENSG00000251187 ENSG00000174408 ENSG00000279991 GOT1 DZANK1 RN7SL577P SLC9A7 ENSG00000259522 RN7SL461P MPDZ TSPAN6 SAMD11 TMEM245 ZNF121 ENSG00000232944 ENSG00000273997 KHDC1 ENSG00000213050 RNA5SP283 NASP ZAR1L MACROH2A2 BRIX1P1
RN7SL561P ENSG00000234356 LOC102724929 SERPINA13P AP006545.1 PCNX4 COL5A1 ALKBH6 CCDC148-AS1 NSG2 RNF11 PABIR3 DCP1A MT1HL1 AC116634.1 NDC80 OR2P1P RPS29P6 LINC01847 FOXJ2 RN7SKP117 LINC02242 UVRAG PAXBP1P1 AC005034.5
AEBP1 PRAMEF35P ASH1L PRSS3P1 RPL13AP3 LINC02824 ABCC11 FOSB ENSG00000235901 USP14 NECAB2 AC139530.3 BMP4 MTFR2 LOC100419679 USP13 ENSG00000268505 ENSG00000259358 AC011450.1 CCT5P2 AL512643.1 LILRB5 LOC124900377 DNAH2 MAP3K20
COG3 CHAF1A ENSG00000272002 TTC23 LRIG3-DT RABGAP1L AL731566.2 ENSG00000236928 TPT1 AC009950.1 ENSG00000215838 ENSG00000234353 PRKCB LINC02684 PEX11G RNVU1-27 LDLR ENSG00000205464 AC109347.2 RNA5SP25 GLRA2 DUTP3 RPL5P13 SIRT5 ZCCHC4
OBI1-AS1 RNA5SP49 IRF4 GHR SPOP PAGE2 AC025031.3 MIR1200 COL25A1 RBMS3 ENSG00000257723 AC007922.1 NSMCE1-DT FMN1 RNU6-429P MIR525 LOC105373440 AC024587.2 UBE2H ENSG00000279881 CD2AP ENSG00000258706 AC087311.2 NUP35 STON1-GTF2A1L
RNU6-619P RNU6-1089P AP003025.1 GALM AL031775.2 H2BC8 AGAP1 ENSG00000256157 RN7SL578P ENSG00000249689 MIR2355 CDK2 CTSO ENSG00000268992 P4HA2 FRG1HP RPL15P9 MYD88 LINC01134 SQLE INSL6 AC079779.1 AC022395.1 C9orf72 AC092265.1
ENSG00000223896 LIG1 ENSG00000267370 ENSG00000256210 GABARAP CDC6 AC245519.2 BDNF LCA5 DDX20P1 FAM177B ENSG00000271482 ENSG00000283421 FIRRE ARSF EFEMP1 GPD1 NUP210L AC093915.1 MIR1296 MRPS5 LOC100421385 RNY3P7 DONSON ENSG00000279856
GLMN WASHC3 ENSG00000224367 WDR87BP KIAA0319 RPS2P28 JRK C5orf34 EXOC1 GRHL2 IGLCOR22-2 ST13P19 ENSG00000275001 NABP1 ADAMTS19 H2AC12 ENSG00000230243 SNORD115-26 HEATR5B SP140L ENSG00000225125 CECR2 TH2LCRR NOXRED1 NHEG1
ABL2 KRT8P50 NRG4 ENSG00000231726 ENSG00000213605 LOC102724700 AP003086.1 LTBP1 BAG1 RARRES1 ATG12 SLC66A2P2 PSMB3P1 RPH3A TMEM116 TMEM179 ENSG00000215283 VWA3A FGF1 TRAPPC8 RPL19P13 RPL11P2 CLCA4 AC087672.1 RPA3
DNAH11 SRRM3 VPS35 AC087362.1 PITPNC1 ENSG00000250573 AC082651.4 AC003084.1 ENSG00000246250 TBC1D4 TTC33 DNM1P33 HYCC2 ENSG00000283294 ENSG00000225053 LINC00971 FLJ12825 SLC7A6 ENSG00000236360 AC003102.1 ENSG00000238008 AC091917.2 WDFY3-AS2 PDX1 LRRC2-AS1
LOC100421386 AC103855.3 AC079193.2 LOC124904767 ATP11C CD163 CTSC ASIC4 MASP2 ENSG00000237592 TASL RNU6-1188P CES1 XRN1 DNAJC17 AC009139.2 HSP90AB1 RN7SKP132 ENSG00000254065 ENSG00000206549 PRAMEF31P TMEM45A RN7SL372P HOMER3 CRISPLD2
RRBP1 BABAM2-AS2 AL353747.2 ENSG00000258917 NXF1 LINC01477 ENSG00000233402 UTP6 AC007336.1 IGHV3-52 AC092279.1 ENSG00000250257 MTM1 PABPN1 ENSG00000220600 LOC105370654 HAVCR1 PTPN22 TTYH1 DPYSL5 CCDC178 UQCRC2 ENSG00000249307 ENSG00000259339 ENSG00000279691
CGA YWHAEP4 ENSG00000223841 NEK2 UBQLN3 RGS22 ENSG00000218713 RNU6-1088P SRP72P2 TENT2 AMOTL1 PTGER1 AP003174.1 CASP3P1 AC004917.1 MT-TR ENSG00000227330 ENSG00000214581 LAMA1 LINC02445 CHRNA1 SNU13 NR1I2 ENSG00000262518 RNU6-1286P
EPHX4 CDKN2B GAREM1 NT5DC3 ENSG00000227666 C1RL LL0XNC01-250H12.3 RPL37AP2 NSA2 RN7SL615P ENSG00000253993 LINC01623 DPH5-DT ULK4 ENSG00000258689 ENSG00000253180 IGHV3-33-2 RBM22P13 RN7SKP238 AACSP1 IKBKB INTS4 RFTN1 PDE9A HPF1
AL139280.1 KANK1 SSX8P ATP6V1G1P2 ZNF208 CCL13 LINC00968 TMEM120B IDI1 DNAAF8 PABPC4-AS1 LMO7-AS1 ENSG00000221042 C6orf163 EPHA1-AS1 TXNRD1-AS1 NELL1 ENSG00000224836 AL353708.1 WSCD1 SRPX2 AC003035.1 USP6NL MAMDC2-AS1 YPEL2
ITFG2 PC HNRNPA1P23 ARL5B RPS6KB1 MAS1LP1 SLC2A5 ENSG00000276294 AC023632.5 ENSG00000230256 AC100781.1 ENSG00000275540 LOC124903639 ENSG00000225192 ENSG00000279701 AC015936.2 PRP4K MIR4270 AC010181.2 CFDP1 PLD1 CCDC91 CRTC3 HYLS1 HPAT5
UBE2B RPL21P60 CA5B ENSG00000254733 CXCL13 CYP4F8 RN7SL799P MKRN2 TRIM59 LNCARSR TRAPPC11 ASB18 CHRNA3 RARRES2P10 CD300LD CLVS1 LNCROPM RPS20P9 PIK3C3 IGFL3 EEF1G ENSG00000250247 AL022329.2 CERT1 ARPC1AP1
TOM1L1 MIR4697HG SCOC ENSG00000249367 RPS6KC1 RNF217 ENTPD4 MS4A4E CDK5P1 ENSG00000181741 RPL21P68 MIR122HG LINC02042 CNGA1 ENSG00000279372 XRCC4 CACNA1D ZNF19 AL159153.1 AL138900.1 ENSG00000179997 ENSG00000267173 LINC02662 AL162430.2 LINC00343
AP005262.2 ENSG00000279579 CAMK2A SLX4IP SMC4 AC105345.1 FBN3 ENSG00000239455 ENSG00000259322 IDI2-AS1 STK11IP ENSG00000253454 FAM133A TAFA4 ENSG00000258427 RNU6-1056P ENSG00000233836 SKIC3 LY6G5C OR1J1 ENSG00000268533 MT-TV COXFA4L3 RN7SKP141 ENSG00000279310
SOHLH2 AC103996.3 MT-TN PYROXD1 GNS ESR1 TTC9B AC012254.3 TPP2 PLA2G2D ENSG00000283659 CDC73 AC092745.1 S100A2 TRPM7 OR52B4 MLPH AL161757.5 PPIB LINC01736 ENSG00000273933 AL691459.1 ATXN7 ASIC1 PFKFB1
AC010201.2 AP001437.1 SMG7 DUSP15 RN7SL208P ANK3 LOC100421513 RPL23P7 AC245088.2 FST AKAP9 SIX5 ARID1A RNU6-2 RPA1 TM4SF20 KRT8P11 SH2D4A PTPRG-AS1 UBXN7 CHRM3-AS2 RN7SKP50 ENSG00000233778 DLAT TEX264
IGHV1-58 TMEM41B RN7SL646P PRKRIP1 NKAPL HYKK ENSG00000240246 AC103681.2 PEX12 NIPAL2 ENSG00000269590 ZC3H7A ITSN1 GTPBP8 TM2D3 SH2D6 MAPRE2 ENSG00000260036 ENSG00000201395 METRN AC124312.4 ENSG00000279366 ENSG00000228612 EIF3EP4 TSPAN18-AS1
FAM234B ENSG00000255088 MRPL37 CLSTN3 LOC124900473 IREB2 MTRR CDC20P1 TRAJ8 CNOT1 AC011939.3 ENSG00000228502 MIR5708 RFX1 FAM114A1 ENSG00000280050 LINC01892 GBP1P1 RNU6-285P YAP1P1 ENSG00000232624 CPSF3 SLC22A2 AC018635.2 ENSG00000230845
ENSG00000234383 ENSG00000279370 YPEL3 ZWINT AC006065.4 MAP4K5 ATP6V1A PIGT DIRC3 ENSG00000258948 SNORA38 FAM234A TOPAZ1 AC243830.2 YIPF7 RBM46-AS1 IGF2BP2 ENSG00000249947 RNF157 MLLT10 ENSG00000258552 TMEM273 GNL2 MAGEC1 HTD2
AC016737.1 MYPN DRC10 LOC100996660 ZNF676 AL390726.4 ENSG00000213362 ENSG00000282995 ENSG00000235354 RNA5SP75 WDR35-DT AC096631.1 LRRC18 LCP2 STRN4 RN7SL98P SELENOT PTK2 ENSG00000249460 ENSG00000253945 MTCO1P28 ZNF610 SPACA1 DEFB134 ENSG00000267558
ENSG00000203648 AP1M1 BNIP3P45 RNU6-1131P ENSG00000262097 LOC100422399 SH2D1A MIR137HG RPL35AP17 IL1RAPL2 SERAC1 WARS2 TUBB SMPX ENSG00000271611 RN7SKP248 LOC124900528 GAS8-AS1 SPINK7 OPTN MAB21L3 TRIM39 WFDC13 ENSG00000240535 PPDPFL
ENSG00000271483 ENSG00000270799 OR4K3 CD226 PROSER1 TRAPPC10 SLC4A8 RERE ARHGAP19-SLIT1 SLC5A1 MLANA MIR762 THUMPD3 MIR609 SECISBP2L ENSG00000254363 MID1 ENSG00000233963 ENSG00000279218 RPL27A SNORD65C NOD1 ELP2 PSMA7 SART3
YTHDF3 RNU6-644P TCAIM TARID LINC02729 DCN BAIAP2 MLH1 ENSG00000250587 POLE2 KRTAP4-4 ENSG00000226783 ENSG00000244879 LINC01103 MECR SLC46A1 MIR3910-1 ENSG00000241228 ENSG00000145075 AC025370.1 ENSG00000231668 ENSG00000213153 KIFC3 SAR1A ENSG00000233359
ENSG00000260159 TPTE2 AC084116.2 SLC38A1 F2 ENSG00000256128 FAM90A10P AC010809.3 MPP7 SPAG1 LOC105371956 GAPDHP74 RNA5SP139 OLFM4 GPR6 DRC8 ENSG00000213110 NTRK3 MIR4743 VTI1A CCDC175 APOBEC3A RPL21P128 AL162595.2 RN7SL703P
SCN10A MIR190A RN7SL248P C6orf52 TIAM2 ENSG00000256151 MTREX GOLGA2P5 ENSG00000225851 RYR2 RBBP4P3 RAB4A NOS2 RPL21P7 ENSG00000251431 NUMA1-AS1 RN7SL460P RPL17P37 FSCN3 ENSG00000180803 SNORA18 LINC01613 TMEM123 ENSG00000266397 TMCO4
ENSG00000232739 TXNRD1 RNU2-46P EEF1B2P2 CENPE LINC02248 RNF213 TRA2B PACS1 SNHG8 ENSG00000270427 ENSG00000218029 ENSG00000259341 LOC402229 LRIG1 SLC9A5 TYMS ABCG2 PRSS59P ENSG00000218180 CLDN7 PARP11-AS1 MACO1 ENSG00000234811 ZNF37BP
RNA5SP303 THEM4 CRLF3 ZNF239 ENSG00000203413 RPL36P17 GFPT2 RNVU1-14 ENSG00000267140 SFT2D1 TAFA2 AP001429.1 FOXP4 ENSG00000239985 RFX4 ENSG00000213783 SNORD54 COPS5 SLC22A31 RPL10P9 RNU6-1276P LINC02809 ENSG00000270332 NDUFB10P2 HGD
ENSG00000264458 AC007950.1 AL160286.3 DDX10 RNU6-665P ENSG00000227417 MPZL1 MORF4L2 AL359921.1 ENSG00000265038 RNU6-795P IARS2 ENSG00000238063 ENSG00000233656 MCUR1-AS1 RPL31P10 ENSG00000236569 AC067747.1 ENSG00000225447 IL17RD MYO1E GJA8 MTIF2 AC021613.1 MIR6507
CAPN14 SFI1 ZNNT1 C4BPB PLPP7 TTC39C DCST1 GLYATL1 ENSG00000255403 HSPD1 AKIP1 ENSG00000258740 MIR4300HG ENSG00000235289 ENSG00000214772 UCP2 RNA5SP308 MKS1 ENSG00000236606 ENSG00000229010 ENSG00000213383 ADSL IGLC4 ENSG00000244717 RPL23AP80
